# TG(18:2(9Z,12Z)/20:0/20:2n6)

Organism: Homo sapiens
Source: Harmonizome dataset HMDB Metabolites of Enzymes
Set type: metabolite
Association: protein-metabolite associations by manual literature curation
Measurement: association by literature curation

Genes (34):
- LIPG (lipase G, endothelial type)
- CPT1B (carnitine palmitoyltransferase 1B)
- APOA1 (apolipoprotein A1)
- CEL (carboxyl ester lipase)
- CPT2 (carnitine palmitoyltransferase 2)
- PNLIPRP1 (pancreatic lipase related protein 1)
- PNPLA3 (patatin like domain 3, 1-acylglycerol-3-phosphate O-acyltransferase)
- LIPE (lipase E, hormone sensitive type)
- PNLIP (pancreatic lipase)
- DGAT1 (diacylglycerol O-acyltransferase 1)
- LPL (lipoprotein lipase)
- LIPA (lipase A, lysosomal acid type)
- PLB1 (phospholipase B1)
- LIPC (lipase C, hepatic type)
- P4HB (prolyl 4-hydroxylase subunit beta)
- SLC27A1 (solute carrier family 27 member 1)
- APOA5 (apolipoprotein A5)
- PNPLA4 (patatin like domain 4, phospholipase and triacylglycerol lipase)
- APOB (apolipoprotein B)
- APOA4 (apolipoprotein A4)
- MOGAT2 (monoacylglycerol O-acyltransferase 2)
- MGLL (monoglyceride lipase)
- CES1 (carboxylesterase 1)
- PNLIPRP2 (pancreatic lipase related protein 2 (gene/pseudogene))
- LIPF (lipase F, gastric type)
- MOGAT3 (monoacylglycerol O-acyltransferase 3)
- CETP (cholesteryl ester transfer protein)
- MOGAT1 (monoacylglycerol O-acyltransferase 1)
- APOC3 (apolipoprotein C3)
- APOE (apolipoprotein E)
- CPT1A (carnitine palmitoyltransferase 1A)
- DGAT2 (diacylglycerol O-acyltransferase 2)
- CD36 (CD36 molecule (CD36 blood group))
- MTTP (microsomal triglyceride transfer protein)

Link: http://www.hmdb.ca/metabolites/HMDB52458
